Reactome Pathways 2024
Organism: Homo sapiens
Source: Harmonizome
Sets of proteins participating in pathways from Reactome, updated for 2024

RHCE, RHD (Rhesus blood group biosynthesis)
TCN2 (Defective TCN2 causes TCN2 deficiency)
F2, F8, VWF (Defective F8 cleavage by thrombin)
B4GALT1, LALBA, SLC2A1 (Lactose synthesis)
CYP21A2 (Defective CYP21A2 causes AH3)
CYP7B1 (Defective CYP7B1 causes SPG5A and CBAS3)
ABCC5, CEMIP, HAS1, HAS2, HAS3 (Hyaluronan biosynthesis and export)
GALE, GALK1, GALT, PGM1 (Galactose catabolism)
KCNJ1, KCNJ10, KCNJ16 (Potassium transport channels)
CIDEA, CIDEC, FITM1, FITM2, HILPDA, HSD17B13 (Lipid particle organization; A process that is carried out at the cellular level which results in the assembly, arrangement of constituent parts, or disassembly of a lipid particle. (Gene Ontology, GO_0034389))
PRPS1, PRPS1L1, PRPS2 (5-Phosphoribose 1-diphosphate biosynthesis)
ALG11 (Defective ALG11 causes CDG-1p)
ALG8 (Defective ALG8 causes CDG-1h)
ABCB11 (Defective ABCB11 causes PFIC2 and BRIC2)
MSRA, MSRB1, MSRB2, MSRB3, PCMT1, TXN (Protein repair; The process of restoring a protein to its original state after damage by such things as oxidation or spontaneous decomposition of residues. (Gene Ontology, GO_0030091))
F8 (Defective F8 binding to the cell membrane)
NOTCH1, NOTCH2, NOTCH3, NOTCH4, POFUT1, POGLUT1 (Pre-NOTCH Processing in the Endoplasmic Reticulum)
ABCA3 (Defective ABCA3 causes SMDP3_5688399)
CYP11A1, FDX1, FDX2, FDXR (Defective CYP11A1 causes AICSR)
DHDDS, DOLK, DOLPP1, MVD, NUS1, SRD5A3 (Synthesis of Dolichyl-phosphate)
GALT (Defective GALT can cause GALCT)
CASP8, GNL3, MLKL, RIPK1, RIPK3, RRM1 (Microbial modulation of RIPK1-mediated regulated necrosis)
B4GALT1 (Defective B4GALT1 causes CDG-2d)
MAOA (Defective MAOA causes BRUNS)
NCK2, ROBO1, ROBO2, SLIT1 (Regulation of cortical dendrite branching)
DPAGT1 (Defective DPAGT1 causes CDG-1j, CMSTA2)
SLC6A5 (Defective SLC6A5 causes hyperekplexia 3 (HKPX3))
KCNIP3, NPAS4, NR3C1, REST, SRF (Regulation of NPAS4 gene transcription)
PIP4K2A, PIP4K2B, PIP4K2C, PIP4P1 (Synthesis of PIPs in the nucleus)
GUCY2C, NHERF4 (Intestinal infectious diseases)
